# CAK-ERCC2 complex (GO:0070516)

Organism: Mus musculus
Source: miEAA, GO Annotations indirect mature

microRNAs (38):
- mmu-miR-10a-5p
- mmu-miR-10b-5p
- mmu-miR-1187
- mmu-miR-1192
- mmu-miR-139-5p
- mmu-miR-155-5p
- mmu-miR-186-5p
- mmu-miR-188-3p
- mmu-miR-212-5p
- mmu-miR-290a-5p
- mmu-miR-292a-5p
- mmu-miR-298-5p
- mmu-miR-3057-3p
- mmu-miR-3064-5p
- mmu-miR-3082-5p
- mmu-miR-3085-3p
- mmu-miR-3103-3p
- mmu-miR-338-3p
- mmu-miR-339-5p
- mmu-miR-381-3p
- mmu-miR-466a-5p
- mmu-miR-466d-5p
- mmu-miR-466e-5p
- mmu-miR-466i-5p
- mmu-miR-466k
- mmu-miR-466l-5p
- mmu-miR-466p-5p
- mmu-miR-495-3p
- mmu-miR-5110
- mmu-miR-5113
- mmu-miR-5135
- mmu-miR-539-3p
- mmu-miR-669f-3p
- mmu-miR-691
- mmu-miR-703
- mmu-miR-706
- mmu-miR-709
- mmu-miR-759
